Organism: Caenorhabditis elegans
Source: Alliance of Genome Resources curated wild-type expression

Genes expressed here (5):
- egl-18 (Putative transcription factor egl-18): (Nematoda Life Stage, in situ reporter) PMID:11532911
- elt-6 (Transcription factor elt-6): (Nematoda Life Stage, in situ reporter) PMID:11532911
- hlh-2 (Helix-loop-helix protein hlh-2): (Nematoda Life Stage, immunohistochemistry) PMID:9187144
- mab-5 (Homeobox protein mab-5): (Nematoda Life Stage, in situ reporter) PMID:1363090
- ten-1 (EGF-like domain-containing protein;Teneurin-1;Tox-GHH domain-containing protein): (Nematoda Life Stage, in situ reporter) PMID:15936327

Structure: ABprppppa
embryonic cell
Identifier: WBbt:0006055
Parent terms: is a embryonic cell
